Relations of Homo sapiens ZCRB1 in MSigDB transcription factor motif sets, through Pathway Commons

ZCRB1 has its expression controlled by CREB1; ELK1; ETS1; SP1.